immunodeficiency 23
Rattus norvegicus, Rat Genome Database disease ontology annotations

A combined T cell and B cells immunodeficiency characterized by marked atopy and autoimmunity caused by increased T(H)2 and T(H)17 cytokine production by CD4(+) T cells, T-cell lymphopenia, reduced memory B-cell numbers, recurrent respiratory and skin infections beginning in early childhood, increased serum IgE, and variable developmental delay or intellectual impairment that has material basis in homozygous or compound heterozygous mutation in the PGM3 gene on chromosome 6q14.1.

Identifier: DOID:0111953
Synonyms: CID due to PGM3 deficiency; combined immunodeficiency due to PGM3 deficiency; IMD23; Immunodeficiency-Vasculitis-Myoclonus Syndrome; immunodeficiency with hyper IgE and cognitive impairment; IVMS
Parent terms: is a autosomal recessive disease; is a combined T cell and B cell immunodeficiency
Evidence codes: ISO sequence orthology

Genes annotated directly (1):
- Pgm3 (phosphoglucomutase 3): ISO from OMIM; ISO from ClinVar PMID:16199547
